# Prostate-basal Cell Of Prostate Epithelium

Organism: Homo sapiens
Source: Enrichr library Tabula Sapiens
Set type: marker genes of a cell type
Resource: https://tabula-sapiens-portal.ds.czbiohub.org/

Genes (100):
- CD81 (CD81 molecule)
- EIF1 (eukaryotic translation initiation factor 1)
- FAU (FAU ubiquitin like and ribosomal protein S30 fusion)
- MT-ND2 (mitochondrially encoded NADH dehydrogenase 2)
- RPS7 (ribosomal protein S7)
- MT-CO2 (mitochondrially encoded cytochrome c oxidase II)
- RPL35A (ribosomal protein L35a)
- RPS3A (ribosomal protein S3A)
- CEBPD (CCAAT enhancer binding protein delta)
- SEMG2 (semenogelin 2)
- RPL12 (ribosomal protein L12)
- RPS4X (ribosomal protein S4 X-linked)
- RPS18 (ribosomal protein S18)
- S100A6 (S100 calcium binding protein A6)
- ACTG1 (actin gamma 1)
- RPL36 (ribosomal protein L36)
- RPS6 (ribosomal protein S6)
- RPS15 (ribosomal protein S15)
- MT-ND4 (mitochondrially encoded NADH dehydrogenase 4)
- RPS28 (ribosomal protein S28)
- RPS24 (ribosomal protein S24)
- FOSB (FosB proto-oncogene, AP-1 transcription factor subunit)
- RPL11 (ribosomal protein L11)
- NFKBIA (NFKB inhibitor alpha)
- HSP90AB1 (heat shock protein 90 alpha family class B member 1)
- ATF3 (activating transcription factor 3)
- KRT19 (keratin 19)
- MT-CYB (mitochondrially encoded cytochrome b)
- RPL18 (ribosomal protein L18)
- RPS27A (ribosomal protein S27a)
- MT-CO1 (mitochondrially encoded cytochrome c oxidase I)
- RPS3 (ribosomal protein S3)
- RPLP1 (ribosomal protein lateral stalk subunit P1)
- RPL28 (ribosomal protein L28)
- FTL (ferritin light chain)
- RPL37 (ribosomal protein L37)
- RPS23 (ribosomal protein S23)
- RPL13A (ribosomal protein L13a)
- TPT1 (tumor protein, translationally-controlled 1)
- RPS27 (ribosomal protein S27)
- RPL3 (ribosomal protein L3)
- TXNIP (thioredoxin interacting protein)
- CLDN4 (claudin 4)
- MT-ND3 (mitochondrially encoded NADH dehydrogenase 3)
- RPL10A (ribosomal protein L10a)
- RPL9 (ribosomal protein L9)
- IER2 (immediate early response 2)
- MT-CO3 (mitochondrially encoded cytochrome c oxidase III)
- JUND (JunD proto-oncogene, AP-1 transcription factor subunit)
- GSTP1 (glutathione S-transferase pi 1)
- RPL35 (ribosomal protein L35)
- TACSTD2 (tumor associated calcium signal transducer 2)
- RPS19 (ribosomal protein S19)
- ZFP36 (ZFP36 zinc finger CCCH-type)
- SLPI (secretory leukocyte peptidase inhibitor)
- SELENOP (selenoprotein P)
- BTG2 (BTG anti-proliferation factor 2)
- RPS15A (ribosomal protein S15a)
- RPL5 (ribosomal protein L5)
- S100A11 (S100 calcium binding protein A11)
- RPL8 (ribosomal protein L8)
- JUN (Jun proto-oncogene, AP-1 transcription factor subunit)
- RPL34 (ribosomal protein L34)
- RPL32 (ribosomal protein L32)
- FOS (Fos proto-oncogene, AP-1 transcription factor subunit)
- ZFP36L1 (ZFP36 like 1 zinc finger CCCH-type)
- RPS9 (ribosomal protein S9)
- PTMA (prothymosin alpha)
- KLF6 (KLF transcription factor 6)
- RPL30 (ribosomal protein L30)
- ITM2B (integral membrane protein 2B)
- RPL29 (ribosomal protein L29)
- RPL37A (ribosomal protein L37a)
- RPS14 (ribosomal protein S14)
- RPL15 (ribosomal protein L15)
- KRT17 (keratin 17)
- PDK4 (pyruvate dehydrogenase kinase 4)
- RPS21 (ribosomal protein S21)
- RPS8 (ribosomal protein S8)
- MT-ATP6 (mitochondrially encoded ATP synthase 6)
- RPL14 (ribosomal protein L14)
- FTH1 (ferritin heavy chain 1)
- RPL41 (ribosomal protein L41)
- CRYAB (crystallin alpha B)
- CLU (clusterin)
- MT-ND5 (mitochondrially encoded NADH dehydrogenase 5)
- EGR1 (early growth response 1)
- RPS2 (ribosomal protein S2)
- ANXA1 (annexin A1)
- RPL21 (ribosomal protein L21)
- CYP4F8 (cytochrome P450 family 4 subfamily F member 8)
- MT-ND1 (mitochondrially encoded NADH dehydrogenase 1)
- RPL39 (ribosomal protein L39)
- IER3 (immediate early response 3)
- RPL7A (ribosomal protein L7a)
- WFDC2 (WAP four-disulfide core domain 2)
- H3-3B (H3.3 histone B)
- SEMG1 (semenogelin 1)
- RPL19 (ribosomal protein L19)
- EEF1A1 (eukaryotic translation elongation factor 1 alpha 1)
